regulation of respiratory gaseous exchange (GO:0043576)
Mus musculus, miEAA, GO Annotations indirect mature

microRNAs (22):
- mmu-miR-124-3p
- mmu-miR-132-3p
- mmu-miR-145a-5p
- mmu-miR-15a-5p
- mmu-miR-1955-3p
- mmu-miR-204-5p
- mmu-miR-24-3p
- mmu-miR-3074-1-3p
- mmu-miR-3086-3p
- mmu-miR-340-5p
- mmu-miR-3473c
- mmu-miR-34b-5p
- mmu-miR-370-3p
- mmu-miR-466d-5p
- mmu-miR-466i-5p
- mmu-miR-466k
- mmu-miR-466l-5p
- mmu-miR-5101
- mmu-miR-683
- mmu-miR-714
- mmu-miR-743a-3p
- mmu-miR-743b-3p
